GO term: regulation of meiotic cell cycle
Species: Canis lupus familiaris
Database: Gene Ontology annotations
Description: Any process that modulates the rate or extent of progression through the meiotic cell cycle.
Identifier: GO:0051445
Synonyms: meiotic cell cycle modulation; meiotic cell cycle regulation; modulation of meiotic cell cycle progression; regulation of meiotic cell cycle progression; regulation of progression through meiotic cell cycle
Parent terms: is a regulation of cell cycle; is a regulation of reproductive process
Regulates: regulates meiotic cell cycle
Child terms with annotated genes: regulation of meiotic nuclear division (16); positive regulation of meiotic cell cycle (12); negative regulation of meiotic cell cycle (13)
Aspect: biological process
Evidence codes: IBA biological aspect of ancestor; IEA electronic annotation

Genes annotated directly (3):
- ASPM (assembly factor for spindle microtubules): involved in, IEA
- CNTD1 (cyclin N-terminal domain containing 1): involved in, IEA
- SPATA22 (spermatogenesis associated 22): involved in, IBA; IEA

Further genes annotated to more specific terms (27):
CDC25A HORMAD2 RBM46 RAD1 FBXO5 PDIK1L MOS PKMYT1 LOC100686099 TRIP13 NANOS2 CDC25C HORMAD1 TTK OOEP ZNF467 PSMA8 MEIOC MEIOSIN NPR2 CDC25B STRA8 WEE2 CHFR FBXO43
MAPK15 DMRT1
